Organism: Homo sapiens
Source: Harmonizome dataset CTD Gene-Chemical Interactions
Set type: chemical
Association: gene-chemical associations by manual literature curation
Measurement: association by literature curation

Genes (15):
CCND1 CCNE1 CDK2 CDKN1B MAPK1 MAPK3 MAPK8 MAPK9 NFKB1 NFKBIA NFKBIB RAC1 RELA TLR4 TNF

Gene list: Fungal Polysaccharides
Link: http://ctdbase.org/detail.go?type=chem&acc=D062610
